Kinase: EPHB1 (EPH receptor B1)
Species: Homo sapiens
Database: KEA3, BioGRID 2021 library
Content: binding partners from BioGRID

Interacting proteins (16):
ACP1 CBL DNMT3B EFNA5 ERBB2 GJB1 GRB10 GRB2 GRB7 HSP90AA1 KLRG2 MTDH NCK1 NHERF1 PRKCG PTEN
